establishment of anatomical structure orientation
Canis lupus familiaris, Gene Ontology annotations

The process that determines the orientation of an anatomical structure with reference to an axis.

Identifier: GO:0048560
Parent terms: is a axis specification; part of anatomical structure morphogenesis
Aspect: biological process
Evidence codes: IEA electronic annotation

Genes annotated directly (1):
- TTC8 (tetratricopeptide repeat domain 8): involved in, IEA
